Transcription factor: GATA3 (GATA binding protein 3)
Organism: Homo sapiens
Source: ChEA3, ReMap ChIP-seq library
Content: genes near the strongest ChIP-seq peaks of the factor, merged over experiments

Putative targets (1454):
RNU6-450P, MIR21, PARD6B, GATA3, GATA3-AS1, HES1, RNU7-14P, RN7SL215P, LINC00592, LINC02874, MALAT1, GRHL2, IRF2BP2, LINC02288, FOS, ZMYND8, KRT7, LINC02099, LINC00589, S100A10, ZNF217, IRF2BPL, XBP1, KRT18, KRT8,
KRT19, KRT80, RN7SL706P, RNA5SP429, LINC02869, NEAT1, ZFPM1, EDN1, KRT15, LINC02015, LINC00184, RARA, LINC01818, CDH1, BMP7, KRT7-AS, MIR1293, BFSP2-AS1, DLGAP1-AS2, TNS3, MIR4505, DLGAP1-AS1, MIR5189, LINC02067, SMAD7,
SLC38A2, MIR4492, MIR1469, KRT86, MIR4450, HSPB1, IER5, MED13L, NR2F2-AS1, LINC02289, ERRFI1, RNU6-497P, MIR6510, TMSB4X, UPK2, H3C4, H4C5, H2AC7, H2BC7, BCL9L, SPRED2, RNU6-958P, NR2F2, H4C4, SLC1A5,
LURAP1L, CA12, RN7SL237P, CYP24A1, KLF6, EHF, AHNAK, SYTL2, ITGB6, ID3, MIR1208, AP2S1, RNU7-195P, MIR4669, CHASERR, LINC01629, LMCD1, RIPOR3, RN7SL398P, HNRNPL, BAG3, LINC01303, DDIT4-AS1, TBX2, WWC3,
H2BC8, RN7SL329P, H2AC8, MARCHF10, HEXIM1, ESR1, DDIT4, CXXC5-AS1, ABCC5-AS1, MIR4429, CXXC5, ATXN1, CYB5D1, SEMA3C, MIR554, LURAP1L-AS1, RNU6-563P, TSPAN15, BFSP1, DSTN, LINC02568, CITED2, MIR612, ANO6, LINC01298,
RHOBTB3, MT-TG, MT-ND3, MT-TR, MT-ND4L, MT-ND4, TMEM88, MT-CO3, MT-ATP6, MT-ATP8, MT-TH, MT-TK, MT-TS2, MT-TL2, TBX2-AS1, MT-ND5, USP3, LINC02875, PYGL, TGFB2, MT-CO2, CFAP418-AS1, MT-TD, MT-TS1, RHOB,
CHD2, TUFT1, MIR6747, MIR1204, RN7SL688P, MT-CO1, MT-TY, MT-TC, TGFB2-AS1, MT-TN, CAPN2, MT-TA, MT-TW, OSBPL9, THSD4, MT-ND2, MT-TM, MT-TQ, LINC01220, MT-TI, BTG2, BTG2-DT, CYB561, MT-ND1, ECH1,
MT-TL1, METTL27, MT-ND6, MT-TE, MT-CYB, NHERF1, MIR3615, TPM1-AS, PTP4A2, PVT1, TRAF4, PLCD3, MIR3150BHG, ARID5B, NAV2-AS3, RNU7-54P, MIR4654, ARRB1, EEIG1, MIR3150B, ACBD4, MLPH, ZMYND11, RNU6-1093P, EFNA1,
MT-TT, RNA5SP84, MIR6827, MT-RNR2, MIR3175, MT-TV, MT-TP, ABALON, RNU6ATAC2P, LINC01522, HJV, H3C6, STK40, NAT9, MYOF, HEXIM2, TPM1, SLC38A12, TSPAN5, TNRC18, CYRIB, MT-RNR1, LINC02004, RNU6-1324P, CT62,
MT-TF, GATA2, RN7SL356P, GPRC5A, RN7SKP69, MB21D2, SGMS1-AS1, SPATA9, ELF3-AS1, SMAD3, TTC6, SGMS1, RPS10P7, FOXA1, FLNB, PGCKA1, JUP, EXT1, BHLHE40-AS1, BACH1-AS1, TNFSF10, EEF1G, RN7SL328P, CDC42EP4, BCL3,
ETS2, TLE3, TLCD1, LINC00994, BHLHE40, CSRP1, MMD, PFDN4, DSCAM-AS1, PRICKLE2-AS2, SNORA50C, NCOA3, SNORD104, LINC01447, CDH26, SNHG25, GATA2-AS1, RN7SL734P, BRWD1-AS1, ELF3, MIR5194, PIEZO1, WWC3-AS1, TXNIP, CRIM1,
MIR548AM, LINC01523, RNU7-107P, NEK8, BRWD1, CRIP1, ANXA2, CD180, RNU6-487P, BRWD1-AS2, MIR4729, RNU7-181P, HDGF, PPP1R15B, H2BC6, MIR151B, EID3, SLC50A1, BCL2L1, MIR342, PRR34, RASSF3, KAT2B, RAD23B, LENEP,
FLAD1, TRAM2, MIRLET7BHG, ABCC5, LAMB1, TLE1, VEZF1, PRR34-AS1, ANXA1, TRAM2-AS1, LINC02268, PPP1R3D, MIR326, GASAL1, SLC4A8, EPAS1, ZFP36L1, MIDEAS, MEIS2, KTN1-AS1, SCYL1, MIR4258, CCDC86, PSAP, ZBTB7B,
GPR137, PABPC1, CLCN3, NEK1, RN7SL30P, LINC02912, TTC8, LSM10, LINC01353, CKS1B, LINC00578, TEDC1, GALNT6, B4GALT1-AS1, SHC1, RDX, SDC4, LINC01553, SNORD4B, B4GALT1, TOB1, TOB1-AS1, MYC, SNORD42A, RAPGEF1,
RHOH, ID1, MIR3193, MGP, RNU4-92P, PRRC2B, CALM2, E2F2, TXNRD1, KRT13, LINC00974, AMN1, DNAJC5B, LINC02205, SCAANT1, MIR548C, RN7SL849P, SYNJ2-IT1, RN7SL735P, SLC35F6, CENPA, ZNF608, RNU6-1248P, IER2, STX10,
RN7SL531P, CUEDC1, UBC, CCR7, COL5A1-AS1, SPINK4, MIR5188, SNORD4A, BANP, CXADR, LPP-AS2, TRIM37, RARA-AS1, SLC40A1, HSPA4, MIR1205, CARINH, RNU6-1336P, MIR378H, MIR6811, ADGRG6, CASC11, PLD1, DCP2, DVL2,
LINC02324, EZR, MIR5684, RNU4-27P, LPP, FAM184A, CHD3, EZR-AS1, TM4SF1, SORL1, LINC01619, TM4SF1-AS1, PTPRK, CSRNP1, JUNB, JARID2-AS1, ARHGAP35, LOXL1-AS1, RAD51C, RNU6-560P, NAA38, C1QTNF6, TEX14, MIR324, MIR6740,
CLU, SIAH2-AS1, FAM217B, MLXIP, SYCP2, BTG1, HILPDA, RNU4-50P, LINC01348, DPM3, SRGAP3-AS3, EFNA3, KDM6B, TFAP2A, RNVU1-34, MDS2, RNU1-52P, CBR3-AS1, ATP1B1, AMIGO2, RTN4, PCED1B, MIR620, CCNL1, BACH1-IT2,
ID2-AS1, JARID2, SIAH2, LOXL1, SNORD42B, MAPKAPK3, CISH, HIVEP1, MIR6775, H3C2, NRP1, H2AC4, S100A16, SALRNA1, NAV2-AS2, GNAQ, S100A11, RN7SL820P, MTUS1, ADGRG1, RNU4ATAC15P, RNU1-108P, PHF23, HCAR1, TTC13,
ARV1, ITGB5-AS1, RN7SL174P, LINC01004, RAPGEF3, PANK3, H1-3, ARHGAP12, CYTH3, ID2, PKIA-AS1, RNU6-925P, CHCT1, MAFK, TRIM33, CRNDE, ZDHHC7, SNORA70E, RN7SKP289, ERICD, PRLR, PXN, NANOS3, PPARD, CEBPB-AS1,
CCDC33, OSGIN2, LINC02457, WWC1, CEBPB, DLG4, MAT2A, RPL23A, MIR6843, AGO2, RN7SKP133, ERN1, BCAS1, ARID1A, MIR4470, RNA5SP302, MIR23A, AMOTL2, PTGDR2, MIR6076, RNU6ATAC41P, ASPH, EGOT, TGFBR2, MIR27A,
RNU6-813P, BCAS4, VEGFC, AMPD3, MIR24-2, KMT2E, MBOAT1, PDIK1L, H2BC3, RN7SL563P, MIR320B1, H4C2, CIPC, KMT2E-AS1, VIM-AS1, IGSF3, PDCD4, TFAP2A-AS1, SLC7A5, VIM, PDCD4-AS1, DOCK5, MIR222, MIR4776-1, MIR222HG,
RNA5SP74, IRX5, H3C3, RNU2-13P, PEDS1-UBE2V1, PEDS1, RNU7-38P, MIR8085, DUSP1, GABARAP, H2BC5, FXYD4, MIR7705, LINC00511, STAU2-AS1, SULF2, MIR4738, ITPRIPL2, MIR135A2, UNK, RN7SKP180, CCSER2, MIR221, TUBD1, CTR9,
MSI2, ANXA4, LINC02038, RAB34, IRS1, MAML3, MIR4756, RN7SL163P, RPS6KB1, TM7SF2, LINC01132, KIF3B, RNU6-929P, MIR548A2, RNA5SP85, DDX47, RNU6-384P, CGN, MIR4472-2, DNMBP, H3-3B, MIR661, LINC01754, SLC16A5, ZCCHC10,
PCED1B-AS1, ARPIN, ARPIN-AP3S2, ARL4A, POLD4, ADM, GLRX, SCARNA5, CACUL1, ACADVL, RN7SL743P, TFF1, SH2D4A, RNU6-288P, FAM20B, MIR3619, RNU6-1008P, CDKN1A, WWP1, PRCC, SELL, SRGAP3-AS2, RN7SL353P, TAGLN2, RNU6-548P,
IL2RB, H1-4, LINC00886, PDZK1, YPEL2, LINC01273, GPR37L1, ODC1, MYCNOS, DNAJB8, RNA5SP45, KTN1, MYCN, ARRDC3-AS1, PANDAR, IKZF2, BAMBI, ZNHIT2, NACA2, CEP55, PKIA, LINC00899, YWHAZ, CFAP45, SOCS3,
TLCD5, SH3RF2, ABLIM1, MIR4259, TMEM212, TACR2, RNA5SP146, GRAMD2B, TSC22D2, RN7SL814P, RN7SL104P, SLC1A4, CLCF1, KLF10, HM13-AS1, IER3, ITGB1, ZFX-AS1, S100A14, ATP6V0E1, MIR548H2, RN7SKP239, SNORA80B, DKK2, MIR4648,
LINC01762, CNOT8, CALML3, C6orf141, TSPAN14, ERLNC1, ARRDC3, ZSWIM6, CDC6, SEPTIN1, IER3-AS1, SULT2B1, PKM, C6orf132, RNU6-927P, RN7SKP155, ZFX, SLC25A25, NAIF1, FLOT1, EFHD2, CALML3-AS1, RNA5SP200, JADE2, CRIP2,
RNU7-6P, BORCS6, CPSF4L, ART4, TUT1, TNFRSF1A, LINC01485, SPTSSB, RN7SL391P, NBEAL2, UQCRHL, STARD13-AS, ISG20L2, ABLIM3, UBE2V1, METTL25B, DPM2, MIR629, NT5E, MIR3936HG, LINC01554, JUN-DT, AGR2, JUN, RIPK4,
RNU6-347P, LINC01714, STRA6, LINC01948, SLC22A5, CCDC83, MIR181A1HG, H4C6, RNA5SP297, MRPL49, MRPL24, MIR3128, CD160, PRDX2, ALAS1, SAMD11, LINC01333, FAU, RNU7-55P, DNAJB8-AS1, MEGF9, PMEPA1, TMED10, RNU6-565P, SPOPL,
S100P, H4C1, MRPS23, RBM15-AS1, F11R, RBM15, RNU1-133P, FHL2, PTPN21, ZNF48, ITGA6, RNU4-2, PRSS23, NKILA, H2BC15, PLEKHF2, SYS1, CRABP2, GALNT12, TMEM270, PYGO2, INSIG1, RNU4-30P, LINC02481, RCSD1,
ICA1, H2AC15, ME3, TXNDC2, FAXDC2, LINC00862, MIR4703, RN7SL685P, GARIN4, RN7SL236P, MYCNUT, SLC48A1, CADM1, SIX1, LINC02373, PCAT6, CAPZA2, CA5A, MIR3139, RNF145, BAD, MTNAP1, HSPA8, KDM5B, RNU4-1,
ITSN1, RAB20, LINC00887, C1orf21, LINC02129, RNU6-454P, ZP1, SALL4, RN7SL541P, MAPK13, RASEF, UGCG, ABTB2, ARL6IP5, UBE2H, VPS37C, CHIT1, LINC02541, TDRKH-AS1, DKK1, TDRKH, RNA5SP256, PRKG1-AS1, TRIM7, SYS1-DBNDD2,
HCG20, KAZALD1, LRP11, LINC01962, METTL23, DEGS2, JMJD6, SCYL3, H1-5, SIDT1, H3C1, PIM1, SGPL1, MIR3973, PRKCA, TMTC2, FAM174B, ACSL3, RNU2-31P, TSTD1, IRS2, TCF7L2, PKIG, CRYZL1, H2AC16,
RNU6-433P, DUSP10, PLEKHA6, F2RL1, LINC02421, ARHGEF12, UNC5C, RNU6-128P, H4C12, ZBTB1, RNF43, PRRT3, LINC00709, H1-2, PIP5KL1, AAK1, ATP8B1, RNU6-148P, LAPTM4A, LINC00525, LINGO4, LINC00173, FOXO3, H3C11, MFSD11,
IL26, FBXO43, LETMD1, MYH9, SSTR3, IL6ST, SPIRE2, RN7SL108P, H2AC6, ERMP1, ITGB1-DT, TERC, H2BC4, SUPT4H1, PDLIM5, CLDN4, RNU6-42P, DUSP6, MIR636, MIR4680, RN7SL749P, LINC01698, LINC01891, SGCA, PPP1R9B,
ABAT, RNU6-1273P, CLIP1, PITPNM2-AS1, DOP1B, BAHCC1, H4C13, MYPN, DRAIC, DENR, RNU6-1003P, LINC02902, RNU1-7P, LAMTOR5-AS1, PALS1, SRSF2, SH3BP5, DEGS1, ANKRD40, RNU6-15P, LRIG1, LRATD2, CCDC12, TRAF3IP2, TLE4,
UQCC3, SNORA11B, USF1, MIR6070, SRSF1, LBHD1, FRMD8, LINC01335, LEKR1, N4BP3, VCF1, GALNT7, HOXB1, TMEM107, KCTD3, SNORD14C, RN7SL804P, RNU6-608P, ZBTB25, KCNMA1-AS2, RNU6ATAC11P, LRCH1, PLCB3, ZNF771, ITGAV,
DENND1B, ELOVL5, AGFG1, ATP13A3-DT, PGS1, ADORA2A, TNFAIP8, MESP2, UNC5B-AS1, SCHIP1, CLIP1-AS1, MIR3936, IQCJ-SCHIP1-AS1, RN7SL380P, TRIL, EFNA4, SRP9, SNORD118, HOXC12, FOXO6, PDE6A, SNORD14D, MAL, MIR3165, FANCA,
LAG3, MIR138-2, RNU6-171P, RNU6-1092P, SLC16A6, LGALS3, RNU6-157P, SLC12A3, KLHDC4, TEAD1, LINC00365, ATF6, MIR181C, RAPGEF5, SACK1A, LINC02478, HEXB, ACTRT3, IL17RE, RPL10A, RNU6-1187P, TRIM41, MIR4785, SYDE2, MIR4638,
MIR3616, VGLL4, CD4, LINC02915, GRK5-IT1, SOS1, AKIRIN2, AURKB, PLCE1, EFCAB14, ANKS6, CACNG4, MIR181D, PCAT1, SBF2, CCDC190, LINC01825, LINC02868, SLC11A2, FTH1, VXN, SNORD14E, UBA3, CALML5, CCN5,
TRA2B, TAOK3, TMPRSS3, NF2, PACSIN3, AFF1, ETNK2, ZPLD1, ENC1, HERC4, CYSRT1, MYL11, PRRT3-AS1, BASP1-AS1, H4C7, CDK3, LEO1, PKP1, ACOX1, ITPR2, BRIP1, PITPNC1, ST3GAL1, SNORA63C, TEN1-CDK3,
TEN1, ATP13A3, CDT1, HOXC11, CAPN8, GRK5, CCDC117, LINC00327, KIAA0513, ELP5, SNORA57, MLF2, PCBD1, CCNG2, LINC01354, CSKMT, TBX4, IRF6, CASTOR1, SLC39A6, GASK1B-AS1, C11orf98, ELP2, ARL8A, TOM1L2,
DLX3, ACTN4, TANK, MIR4289, MIR7111, TBC1D10B, RNF224, MAP3K8, TRERF1, ZC3H14, RNU6-1067P, ARMC7, MBNL1-AS1, DRC3, RNA5SP44, RPLP1, LINC00970, RNU6-304P, RNF208, MYNN, RNU6-710P, HOTAIR, POLR2K, SCARNA6, RNASEH2A,
LINC01126, LINC02057, CD55, ABCC3, TMEM105, TMBIM1, LYRM7, RBL2, RN7SL39P, MYORG, HCAR3, RARRES1, PTMS, PPM1D, MFSD1, ZFP36L2, RNU6-952P, RNU6-1138P, KRABD2, MIR4740, NIBAN2, PPP3CA, SLC9A1, H1-1, GADD45A,
HM13, MYL12B, LPP-AS1, P3H4, MBNL2, H4C8, RAB30, JPH2, ZBED2, LINC02332, ATXN10, CNN3, RAB30-DT, LINC01843, GALK1, RNA5SP308, SEPTIN9, LINC01331, FKBP10, CREBRF, CAP2, EIF4A2, SH3RF1, RPL26, CERS2,
CIB3, DPP9, PRICKLE2-AS3, DNPEP, SP3, ANXA9, UBXN1, ENAH, SNORD2, PLEKHH1, TNPO1, ATL1, LINC00963, RNU7-111P, LGI1, ADAMTSL4-AS1, ANKRD2, CTDNEP1, FBXO32, PROCA1, UBL3, VOPP1, ENO1, MT2A, CD82,
PPP2R5E, RNU6-8, MATN3, XPC, FAM32A, MYL12A, ERAP2, ENO1-AS1, LINC01742, HINT1, GASK1B, REPIN1, FOSL2, RNU2-58P, H3C7, JAGN1, TMEM229B, CCDC85C, STK39, LINC01635, RN7SL600P, MIR1248, SNORA81, GCH1, LINC01094,
SLC34A3, TENT5C, KCNK15, LSM3, MIR4714, RBM47, SLC26A9, HK2, CTSD, LBR, SNORA63, COG1, KCNK15-AS1, MIR2278, B3GALNT2, MME, RNU6-7, LINC02101, SNORA4, SMARCA2, GPR146, SCARA3, LINC02489, RINL, DDB2,
RN7SL636P, GNB1L, DIRC3-AS1, RTL10, SLC25A45, ARHGAP26-IT1, MIR4296, NR3C1, COLCA1, LINC01686, PAK4, IGFBP4, MIR6745, ARHGAP24, MIR6822, CLMB, RNU6-446P, MAB21L1, RN7SL473P, GREB1, SPARC, EDN2, MIR6751, ATP9A, C20orf144,
H4C11, BIRC3, CYB5B, SIPA1L2, EFEMP1, RNU7-96P, RAI1, MCL1, EDEM1, H2BC9, LINC00330, ARHGEF37, BHLHE41, CSF2, ARHGEF6, UMODL1, RNU6-1272P, LINC02385, SSPN, GAB1, PPP1R14B, MIR4736, ACTN1, STC2, CSNK1A1,
CAMK2G, RBMS1, AKAP5, RPL26L1, MIR6732, CPT1A, MARCKS, OLMALINC, ALCAM, CERS5, BTBD19, HERC3, EHD4-AS1, LINC00111, C12orf75, ARFGAP2, SNHG1, ALKBH3-AS1, SLC3A2, SNORD25, IER5L, LINC02399, IL22, SNORD26, KAT6B,
SNORD27, DOCK9, TGFB2-OT1, ACTN1-DT, SNORD28, TERF2, ABHD2, PLEC, CDK18, TRIB1, CHMP4B, RNU6-838P, PREX1, MIR6784, ARHGAP26-AS1, CLMAT3, TBPL2, SNORD30, SUCNR1, ZNF341-AS1, DHCR24, TLR9, LINC01484, MLLT3, RNVU1-6,
SNORD22, CASD1, RNF144B, LGALS8, TACO1, MIR5689HG, RNU6-1209P, ZNF281, ASPM, CIRBP, THOC7, GEM, MAP3K1, WIPI1, SLC7A2, IMPDH1, HIP1, LINC02420, RNA5SP104, LINC00339, APPL2, RHOD, MIDN, IL17RC, ABHD11,
LINC02412, MYO1B, TMEM63C, WDR89, EPB41L4B, VAMP2, HTR3D, C2CD2, SNORA59A, DOCK9-DT, RNU6-742P, P2RX4, LINC02404, DYNLT4, ADD3, NVL, LINC01953, LMOD2, ISLR, PIAS1, SOX13, MIR5197, ROPN1L, STK11, UNC5B,
LINC01719, RN7SKP52, SEMA4B, SYNJ2, MIR6131, SIRT4, RNU6-145P, EML5, PTGR2, TGFB3, DUSP16, TFF2, COX4I2, BICDL3P, EIF2B5, LINC01844, C1orf74, STN1, CCN2, AP3S2, TMEM184A, LINC00518, C3orf52, RGS22, ZNF775,
RNU6-972P, GCNT4, KIF3C, KCNK4, LINC01151, TRIB3, RN7SKP249, UGT1A6, MDM4, LINC00572, MRFAP1L1, SPAG16, STX1A, RN7SL265P, CREB3L1, LMOD3, FGD6, STARD4, CRELD1, MRPL21, IGHMBP2, BCOR, CRKL, RNU6-882P, ANKRD33B,
ITGA2, ZBTB10, STARD4-AS1, TRDMT1, MIR29B1, FSIP1, MAILR, VEZT, CAPN9, RGS16, RNU6-227P, CD164, LRTOMT, MRPL9, CEMIP, PAPSS2, SERPINE1, PLCB1, H2BC12, MIR1302-4, OSER1, MANCR, EPB41L1, LINC01827, SNX24,
ADAM12, H2AC12, OSER1-DT, EPHA2
